tachykinin receptor activity
Drosophila melanogaster, Gene Ontology annotations

Combining with a tachykinin neuropeptide and transmitting the signal across the membrane by activating an associated G-protein.

Identifier: GO:0004995
Parent terms: is a neuropeptide receptor activity
Aspect: molecular function
Evidence codes: IBA biological aspect of ancestor; IDA direct assay; IEA electronic annotation; IPI physical interaction; ISS sequence or structural similarity

Genes annotated directly (2):
- TkR86C (Tachykinin-like receptor at 86C): enables, IDA PMID:14555656; IPI with Tk PMID:19022310; IEA; IBA; 2 more
- TkR99D (Tachykinin-like receptor at 99D): enables, IDA PMID:14555656; IDA PMID:16193493; IPI with Tk PMID:17141920; IEA; 1 more
